# hsa-miR-580

Organism: Homo sapiens
Source: Harmonizome dataset TargetScan Predicted Conserved microRNA Targets
Set type: microRNA
Association: target gene-microRNA associations predicted using conserved miRNA seed sequences
Measurement: association by computational motif search

microRNA 580. microRNAs (miRNAs) are short (20-24 nt) non-coding RNAs that are involved in post-transcriptional regulation of gene expression in multicellular organisms by affecting both the stability and translation of mRNAs. miRNAs are transcribed by RNA polymerase II as part of capped and polyadenylated primary transcripts (pri-miRNAs) that can be either protein-coding or non-coding. The primary transcript is cleaved by the Drosha ribonuclease III enzyme to produce an approximately 70-nt stem-loop precursor miRNA (pre-miRNA), which is further cleaved by the cytoplasmic Dicer ribonuclease to generate the mature miRNA and antisense miRNA star (miRNA*) products. The mature miRNA is incorporated into a RNA-induced silencing complex (RISC), which recognizes target mRNAs through imperfect base pairing with the miRNA and most commonly results in translational inhibition or destabilization of the target mRNA. The RefSeq represents the predicted microRNA stem-loop. [provided by RefSeq, Sep 2009] (NCBI Entrez Gene Database, 693165)

Genes (403):
RAB6B, H3-3A, FNDC1, GADD45A, CPM, KATNAL2, TAF8, ABCA5, FAM199X, CISD1, NARS1, NR2C2, FAM124A, SEC22B, NCK2, PHB2, TOGARAM1, CEP85L, GUCD1, TPD52L3, YES1, PCDH18, BAZ1A, LANCL3, NEDD9,
HAPSTR1, NDC1, GABPA, STX7, TMED7-TICAM2, PTPN20, FGF7, TICAM2, SNX27, CCDC89, SYNPR, HIF1A, NIBAN1, KBTBD6, SLC41A1, UBE2J1, RBM17, EXO5, C20orf203, CETN1, JUN, KREMEN1, EIF4EBP2, YARS2, HACD3,
GLUD1, SND1, GLUD2, LSM5, ADAM9, ASAP1, EIF4B, ATF7IP, PDE6D, CMKLR1, SAP30L, TSLP, VCL, MIA2, BRPF1, SUPT4H1, TMEM154, ZXDC, IFT57, WASHC4, TMEM74, PTK2, MRPL42, USP13, ZFHX2,
SCAMP1, TEKT1, SLC22A14, ZBTB33, SLC6A1, NCOA3, KIF3A, ARIH1, PLA2G5, MIGA1, ZCCHC8, IL22RA2, NRP1, DRAM2, ERO1A, TRAM2, SNX9, RTKN2, RPRD2, CCNE2, ORMDL2, TFCP2, NOL12, MOSPD1, ROBO1,
CENPP, YME1L1, RRP1B, FOS, PCBP4, ARHGEF7, RRAS2, RNF222, ACSL6, STEAP2, GSK3B, STAG1, KCNS3, STXBP5L, ZNF19, SH2D4B, MDFIC, ALPL, SLC6A6, IGSF3, LANCL1, DCX, ADARB1, EIF4E, KLF12,
SLC17A5, CYC1, TXLNG, EYA4, IGSF1, MEGF11, DEPDC1, SAMD4B, SLC22A3, ATXN7L1, RAB29, PTGFRN, HSPB1, TDRKH, SMIM15, CBL, DLGAP2, MTX3, CIAO2A, SLC5A3, SLITRK2, ZFHX3, THOC2, TMED10, PDCD6IP,
ZFPM2, MTMR9, RRM2B, BMP2, DNAJC27, ITGAV, PABPC4L, HLA-DRB3, CDV3, RNF2, TWIST1, TP53INP1, CASZ1, MYCL, DERL1, ADAM12, MBTPS2, SEPTIN10, CMTM4, HDAC9, TASOR, ZFHX4, ATP6V1H, FNIP1, HNRNPF,
DENND2C, PEG10, SPATA6, KRTAP11-1, AFAP1, RGL1, SATB1, SOX5, CTDSPL2, ZFP90, GALNT15, FAM76A, PRSS35, SYNPO, NDFIP2, CSTA, CCDC141, KIAA1191, KPNA1, RNF180, SLC12A6, CADPS, TENM4, KIAA1958, NT5DC1,
LMX1A, SEPTIN5, PPP2R5D, NCAM1, U2SURP, PLEKHH2, HNRNPA2B1, CPNE8, TIMM10B, CCDC30, SNCA, ATP10D, ANKRD44, ILDR1, ENTPD7, FOXA1, GADL1, SLC39A9, SMURF1, SPOCK1, KLF14, EPHB2, ANKLE2, WDR44, MRPL9,
BACH1, ZER1, E2F7, SMAD7, TLK2, CACUL1, BAG1, C5orf22, DLG4, SEM1, IFIT5, SMYD5, SEMA7A, EPG5, GRIA1, TCF7L2, ERBB4, FOXN3, ARRB1, UBR3, RNF138, ZBTB41, METTL15, N4BP1, IGDCC4,
CALHM5, KCMF1, MAP3K1, OPCML, UBE2H, PBRM1, CRNKL1, ZKSCAN1, NDFIP1, STAC2, HCK, ELAVL1, SEC62, SBSPON, NSD2, FAM53B, DDX3X, SOX6, GANC, TGFBR1, MASP1, GPR155, MMAB, MTCH1, XRRA1,
RELA, MAB21L3, INSR, PTGS1, CD274, MED13L, CAMK2D, ZNF148, RNF144A, AGFG1, CLLU1, RORA, NCEH1, MAP3K2, FOXD1, ZNF516, PEX2, ZNF792, LUC7L3, TLCD2, DNAAF9, SLC38A9, MEGF8, ZSWIM6, PSEN1,
TMEM33, ILF3, STRN, DPH2, B3GNT7, MBNL1, SLC17A7, NAV1, KCNJ10, SEMA4D, GAREM1, ITPR2, TRAK2, RHOT2, PALM2AKAP2, RAP1B, FOXP1, RYBP, VAPA, KRIT1, MAF, ATG7, ANKRD50, CPEB3, IL16,
MAP3K13, IGDCC3, TOMM20, KPNA4, FXR1, KCNH1, C1orf21, AP3M1, INTS6, BTG1, TEAD1, APBB2, SIN3A, METTL8, HYCC2, ATG2B, TSHZ2, MCTP2, ACADSB, SLC16A14, FZD4, FOXJ2, F2RL2, HIC1, XIAP,
RTP1, ANGPTL2, RAB39B, CUL3, UNC80, NPAS3, EIF5A2, TBC1D30, KLHL15, LPP, A1CF, CAMSAP2, SCN3B, CSNK1G1, PURB, IST1, GFPT1, DNM3, ZNF704, BMF, BTBD9, DGKE, NSL1, ARFGEF3, FRMD6,
CLSPN, CAMK2A, NEXMIF, HOOK3, MMP16, SNX1, S1PR2, NUFIP2, ABL2, YIPF6, PRND, BCAT1, DICER1, BCAP29, CDC14B, FBXL20, YPEL2, PLAC4, ANKRD52, DUSP16, ST6GAL1, TNRC6B, STAMBP, SEPTIN3, PTGIS,
ZBTB34, CREB1, ZNF629

Link: http://www.targetscan.org/cgi-bin/targetscan/vert_70/targetscan.cgi?mirg=hsa-miR-580
